# GO0005319 lipid transporter activity

Organism: Mus musculus
Source: miEAA, miRWalk GO mature

microRNAs (4):
mmu-miR-124-3p, mmu-miR-340-5p, mmu-miR-451a, mmu-miR-9-5p
